ZNF25 (zinc finger protein 25)
Homo sapiens, ChEA3 tissue library, muscle

Content: genes co-expressed with the factor in samples of this tissue

Co-expressed genes (300):
ZNF41, KAT2B, TAPT1, CUL5, EPM2A, PKIA, NAA30, TCAIM, DPP8, PPM1A, LRRC2, CCDC43, KPNA3, CAB39, CIPC, ASB14, DDX59, MTMR10, PHTF2, NXPE3, SOS2, DCAF6, FBXO3, FBXL17, ZYG11B,
WWP1, OXR1, LRRC39, ZNF181, MYOT, YIPF7, BOLL, GUF1, KLHL27, SGCG, KIAA0408, ANKRD40, COQ7, SETD3, LYRM7, CPEB3, PPP6C, TMLHE, USP38, APPL1, ASB11, USP25, PPP2R3A, EXOC6, PRKCQ,
LMOD3, FBXO34, TXLNB, LSMEM1, RNF144B, ASB8, KBTBD12, GHR, MIA2, BTBD1, MYOZ1, ZFYVE9, ETFDH, NR1D2, TRDN, KPNA4, CCSER2, HSDL2, UBE2G1, GIN1, AKAP19, ACAT1, C1orf21, HJV, AKTIP,
CUL4A, RPS6KA3, SESN1, LMOD2, MPP7, NIPSNAP2, KLHDC1, ZNF252P, TRMT1L, AGL, PHKB, CASQ1, TBX15, EIF4E3, CLIC5, UBE2D1, GPD1L, HBS1L, DYM, PPP1R3A, DIS3L, PRKN, NAA50, PHKA1, OSBPL1A,
MTM1, IDE, USO1, SLC49A4, ZBTB44, SMCO1, PCBD2, AMPD1, MYBPC1, STAU2, NEDD1, CACNA2D3, PPP1R3C, OSBPL11, AQP4, UBE2D4, FBXO40, ZFP3, SAR1B, SLC9A2, GKAP1, ART3, CFL2, NT5C3A, RABEP1,
SLC25A12, CD38, LGALSL, ENPP4, CNBP, FAM220A, PDHX, NIPSNAP3B, SATB1, CLCN4, CDC37L1, POLB, RWDD2B, FHL1, DEPTOR, RPP14, BCL2, ANKRD46, NRG4, FSD2, RAB10, RPL3L, KLHL31, NDUFS1, FYTTD1,
PGM1, SYNJ2BP, DUSP28, RRAGD, PLCL1, DTWD2, SCRN3, FAF1, CUTC, PRKAB2, GFM1, KCNS3, THRB, MSS51, ISCA1, PPP3CB, ASB4, LDAF1, PYGM, CUL2, FAN1, RPUSD4, COA8, VEZF1, SRRD,
DTNA, MID2, FEM1A, NDUFAF6, TMEM38A, PCMTD1, CNST, USP13, PYGO1, OMA1, UBR3, RMDN1, FAM185A, PPP3CC, UTP11, ARHGEF6, FXR1, CAMK2G, XK, CADM2, ANKRD39, RCOR3, ANKRD23, SLN, SLC7A2,
SUCLA2, TXNL1, ITGB6, WI2-1896O14.1, CLPX, PRKAR2A, ENO3, ANO5, FBXL5, SLC25A46, KLHL8, SFMBT1, VSIG10, QRSL1, RNF141, ZNF658B, AGMAT, MYOZ3, TMEM38B, TM6SF1, MAPDA, PPM1B, SLAIN2, PAIP2B, VWA8,
FUNDC2, ACADL, UFSP2, NMNAT3, ZNF658, ATP1A2, MYL1, PTPN3, DUSP3, ASB15, RORC, RP11-345K20.2, TARS3, RNF146, CHCHD3, C22orf39, PFKM, CUL3, SIX4, FAM47E-STBD1, TMCC1, DCUN1D2, MYPN, NRDC, JPH1,
ZBTB18, RBFOX1, FECH, NKIRAS1, DDIT4L, SIRT5, MBP, NR3C2, ACYP2, ZNF438, NUDT19, DHRS7C, CACNA2D1, BKGD, HSF2, ENSA, NEU3, OPTN, TMOD4, CEP85, THAP9, CAMK2A, GCFC2, AKAP7, RAF1,
CACNA1S, APOBEC2, ALDH5A1, AC013461.1, CRBN, DUSP13B, POPDC3, VDAC3, PDLIM3, KCMF1, PHYH, MB, PEBP4, TMEM170B, TSPAN7, ACADSB, ADSL, COQ8A, PLA2G4C, ALDH1L1, EBAG9, FBXO45, EIF2B3, GID4, MTRR
